GO Molecular Function Annotations 2025
Organism: Homo sapiens
Source: Harmonizome
curated annotations of genes with molecular functions

SLC11A2 (cobalt ion transmembrane transporter activity; Catalysis of the transfer of cobalt (Co) ions from one side of a membrane to the other. (Gene Ontology, GO_0015087))
ALKBH5, FTO (mRNA N6-methyladenosine dioxygenase activity)
SLC25A33, SLC25A36 (pyrimidine nucleotide transmembrane transporter activity; Catalysis of the transfer of a pyrimidine nucleotide, any compound consisting of a pyrimidine nucleoside esterified with (ortho)phosphate, from one side of a membrane to the other. (Gene Ontology, GO_0015218))
SLC22A13 (nicotinate transmembrane transporter activity)
RPUSD4 (mitochondrial ribosomal large subunit rRNA binding)
SLC38A3, SLC38A5, SLC38A7, SLC38A9 (L-asparagine transmembrane transporter activity; Catalysis of the transfer of L-asparagine from one side of a membrane to the other. L-asparagine is the L-enantiomer of alpha-aminosuccinamic acid. (Gene Ontology, GO_0015182))
PDPN, SLC19A1, SLC19A2, SLC25A32, SLC46A1 (folic acid transmembrane transporter activity)
SLC1A1, SLC1A2, SLC1A3, SLC1A6, SLC1A7 (high-affinity L-glutamate transmembrane transporter activity)
SLC38A9, SLC3A2, SLC43A1, SLC43A2, SLC7A5, SLC7A8 (L-leucine transmembrane transporter activity; Catalysis of the transfer of L-leucine from one side of a membrane to the other. L-leucine is 2-amino-4-methylpentanoic acid. (Gene Ontology, GO_0015190))
IGHMBP2, MOV10 (5'-3' RNA helicase activity; Catalysis of the unwinding of an RNA helix in the direction 5' to 3'. (Gene Ontology, GO_0032574))
SIAE (sialate O-acetylesterase activity; Catalysis of the reaction: N-acetyl-O-acetylneuraminate (free or glycosidically bound) + H2O = N-acetylneuraminate + acetate. (Gene Ontology, GO_0001681))
NSD3 (histone H3K27 trimethyltransferase activity)
FDXACB1, FTSJ3, MRM2, TRMT2B (rRNA (uridine) methyltransferase activity; Catalysis of the reaction: S-adenosyl-L-methionine + rRNA = S-adenosyl-L-homocysteine + rRNA containing methyluridine. (Gene Ontology, GO_0016436))
IMPA1, IMPA2 (inositol monophosphate phosphatase activity; Catalysis of the reaction: myo-inositol phosphate + H2O = myo-inositol + phosphate. (Gene Ontology, GO_0052834))
SLC5A6 (pantothenate transmembrane transporter activity)
ALDH1A2, ALDH3A1, ALDH3A2, ALDH3B1, ALDH3B2 (3-chloroallyl aldehyde dehydrogenase activity; Catalysis of the reaction: 3-chloroallyl aldehyde + H2O = 2 H+ + 2 e- + 3-chloroacrylic acid. (Gene Ontology, GO_0004028))
SLC35B4 (UDP-xylose transmembrane transporter activity; Catalysis of the transfer of UDP-xylose from one side of the membrane to the other. UDP-xylose is a substance composed of xylose in glycosidic linkage with uridine diphosphate. (Gene Ontology, GO_0005464))
PEX5, PEX5L (peroxisome matrix targeting signal-1 binding; Interacting selectively and non-covalently with a type 1 peroxisome targeting signal, a tripeptide with the consensus sequence (S/A/C)-(K/R/H)-L. (Gene Ontology, GO_0005052))
HSD17B10 (cholate 7-alpha-dehydrogenase (NAD+) activity)
SLC11A2 (nickel cation transmembrane transporter activity; Catalysis of the transfer of nickel (Ni) cations from one side of a membrane to the other. (Gene Ontology, GO_0015099))
TDP1, TDP2 (tyrosyl-DNA phosphodiesterase activity; Catalysis of the hydrolysis of phosphotyrosyl groups formed as covalent intermediates (in DNA backbone breakage) between a DNA topoisomerase and DNA. (Gene Ontology, GO_0070259))
EHHADH, HADHA (long-chain-3-hydroxyacyl-CoA dehydrogenase activity; Catalysis of the reaction: (S)-3-hydroxyacyl-CoA + NAD(P)+ = 3-oxoacyl-CoA + NAD(P)H + H+, where the acyl group is a long-chain fatty acid residue. A long-chain fatty acid is a fatty acid with a chain length between C13 and C22. (Gene Ontology, GO_0016509))
SLC75A1 (tetracycline transmembrane transporter activity)
SRP54 (endoplasmic reticulum signal peptide binding; Interacting selectively and non-covalently with an endoplasmic reticulum signal peptide, a specific peptide sequence that acts as a signal to localize the protein within the endoplasmic reticulum. (Gene Ontology, GO_0030942))
UROS (uroporphyrinogen-III synthase activity; Catalysis of the reaction: hydroxymethylbilane = H(2)O + uroporphyrinogen III. (Gene Ontology, GO_0004852))
SMYD5 (histone H3K36 trimethyltransferase activity)
SIRT1 (NAD-dependent histone decrotonylase activity)
CROT (carnitine O-octanoyltransferase activity; Catalysis of the reaction: (R)-carnitine + octanoyl-CoA = (S)-octanoylcarnitine + CoA. (Gene Ontology, GO_0008458))
SETDB1, SUV39H1 (histone H3K9 trimethyltransferase activity)
JMJD6 (histone H4R3 demethylase activity)
